Compounds and their targets, Probes & Drugs
Organism: Homo sapiens

PD180272: STS (biochemical pActivity 6.58)
PD182027: STS (biochemical pActivity 6.72)
PD182339: STS (biochemical pActivity 6.77)
DU-14: STS (biochemical pActivity 7.25)
PD084844: STS (biochemical pActivity 7.45); CA2 (biochemical pActivity 6.42)
PD004419: STS (biochemical pActivity 9.0)
CHEMBL3235682: STS (cellular pActivity 7.06)
PD180152: STS (cellular pActivity 7.79)
PD135608: STS (covalent)
PD135609: STS (covalent)
PD135610: STS (covalent)
PD135611: STS (covalent)
PD135612: STS (covalent)
PD135618: STS (covalent)
Sulfamic acid 4-benzoyl-phenyl ester: STS (covalent; biochemical pActivity 4.2)
PD135424: STS (covalent; biochemical pActivity 4.4)
PD135701: STS (covalent; biochemical pActivity 4.48)
PD135629: STS (covalent; biochemical pActivity 4.61)
PD135702: STS (covalent; biochemical pActivity 4.68)
PD135422: STS (covalent; biochemical pActivity 4.89)
Coumate: STS (covalent; biochemical pActivity 4.92; cellular pActivity 6.0); CA2 (biochemical pActivity 7.6)
PD135638: STS (covalent; biochemical pActivity 4.95)
PD135619: STS (covalent; biochemical pActivity 5.2)
PD135705: STS (covalent; biochemical pActivity 5.25)
PD135423: STS (covalent; biochemical pActivity 5.3)
PD135421: STS (covalent; biochemical pActivity 5.47)
PD135700: STS (covalent; biochemical pActivity 5.47)
PD135703: STS (covalent; biochemical pActivity 5.47)
PD135704: STS (covalent; biochemical pActivity 5.47)
PD135637: STS (covalent; biochemical pActivity 5.59)
PD135630: STS (covalent; biochemical pActivity 5.79)
PD135632: STS (covalent; biochemical pActivity 5.79)
PD135631: STS (covalent; biochemical pActivity 6.14)
PD135614: STS (covalent; biochemical pActivity 6.17)
PD135615: STS (covalent; biochemical pActivity 6.36)
PD135634: STS (covalent; biochemical pActivity 6.39)
PD135635: STS (covalent; biochemical pActivity 6.54)
PD135639: STS (covalent; biochemical pActivity 6.55)
PD135633: STS (covalent; biochemical pActivity 6.72)
PD135640: STS (covalent; biochemical pActivity 6.85)
